spindle pole centrosome
Sus scrofa, Gene Ontology annotations

A centrosome from which one pole of a mitotic or meiotic spindle is organized.

Identifier: GO:0031616
Parent terms: is a centrosome; part of spindle pole
Aspect: cellular component
Evidence codes: IBA biological aspect of ancestor; IEA electronic annotation

Genes annotated directly (4):
- ABRAXAS2 (abraxas 2, BRISC complex subunit): colocalizes with, IEA
- DLGAP5 (DLG associated protein 5): is active in, IBA | located in, IEA
- EMD (emerin): colocalizes with, IEA
- TBCCD1 (TBCC domain containing 1): is active in, IBA | located in, IEA

Genes annotated directly: located in, IEA (6):
NUBP2 NPM1 MISP CEP250 NUMA1 UBXN2B
